MAGMA Drugs and Diseases
Organism: Homo sapiens
Source: Enrichr
Each entry lists genes mapped to variants associated with a trait.

Protriptyline: THPO, CYP2D6, DRD1, SLC6A2, NFKB1, HSD17B10, SLC6A4
Pyridoxine: NTRK1, PDXK, DDC, HP, TNF
Quinestrol: IDH1, ATXN2, GMNN, ESR1, ESR2
Raltitrexed: CDKN1B, FPGS, ALB, CDK2, BCL2, TYMS, SLC19A1, DHFR
Ramatroban: MBNL1, TBXA2R, PTGDR2, KMT2A, MEN1
Ranolazine: ABCB1, SCN9A, SCN10A, CYP2D6, SCN5A, SCN4A, PLG, CYP3A4
Regadenoson: ADORA2B, ADORA2A, AMPD1, ADORA3, ADORA1
Resorcinol: CA12, CA2, CA1, CYP3A4, PTGS1, CA14
Rifapentine: AR, CYP2C9, CYP2C8, NR1I2, CYP3A4
Rimexolone: ESRRA, ANXA1, NR3C1, NFE2L2, SERPINA6
Rizatriptan: HTR1F, HTR1D, HTR1E, HTR1B, HTR1A
Rocuronium: CHRNA2, SLCO1B1, ABCB1, CHRM2, SLCO1A2, HTR3A
Ropivacaine: CYB5R3, G6PD, SCN10A, SCN5A, CYP3A4
Rotigotine: DRD1, DRD2, HTR1A, DRD3, DRD4, ADRA2B, DRD5
Saquinavir: IDH1, ABCB1, ATXN2, IL6, NR1I2, CYP7B1, CYP3A4, TLR4
Scopolamine: CHRM3, CHRM4, CHRM1, CHRM2, SI, CHRM5
Siponimod: CYP2C9, S1PR1, S1PR4, S1PR3, S1PR5
Sofalcone: VDR, CBR1, BLM, KAT2A, GMNN, HPGD, USP1, NFE2L2
Solifenacin Succinate: CHRM3, CHRM4, CHRM1, CHRM2, CHRM5
Somatostatin: OPRD1, OPRM1, SSTR1, SSTR2, SSTR3, SSTR4, SSTR5
Sonidegib: MYCN, SMO, SUFU, PTCH1, EGFR
Sulfanilamide: CYP2C9, G6PD, CYP2D6, CYP3A4, CYP2E1, CYP2C19
Sulfaphenazole: CYP2C9, DHPS, CYP2D6, CYP1A2, CYP3A4, NFKB1, CYP2C19, HSD17B10
Tacrine: ACHE, BCHE, CYP2D6, ALOX15, CYP1A2, CYP3A4
Tamsulosin: CYP2D6, ADRA1D, CYP3A4, CYP3A5, ADRA1B, ADRA1A
Tazarotene: TP73, RXRB, RARG, RARB, BCL2, RARA, NFE2L2, PML
Telaprevir: CTSA, IFNL3, CYP24A1, CELA1, PGR, CYP3A4, IFNL4
Telithromycin: AR, CYP2D6, CYP1A2, CYP3A4, CYP3A5, CYP3A7, KCNH2
Telmisartan: GNB3, USP1, PPARG, EHMT2, AGTR1, NFE2L2, HSD17B10, NPSR1
Teniposide: TOP2B, NUP50, ABCB1, H2AC25, FAS, TOP2A, BCL2, ABCC1
Tenoxicam: KDM4A, CYP2C9, BAZ2B, PTGS1, PTGS2
Thiocolchicoside: GLRA1, GABRB2, GABRA1, GLRB, GABRG2
Thioproperazine: HTR2A, DRD1, DRD2, HTR1A, ADRA1B, ADRA1A
Thiothixene: IDH1, ATXN2, HRH1, HTR2A, DRD1, DRD2
Ticagrelor: SLCO1B1, P2RY12, CYP3A43, CYP3A4, PEAR1, SLC29A1, CYP2C19, UGT2B7
Tiotropium: CHRM3, CHRM1, CHRM2, CYP2D6, ADRB2
Tiratricol: CYP2C9, THRB, THRA, HIF1A, NFE2L2
Tirofiban: FGB, FGG, ITGA2B, ITGB3, FGA
Tizanidine: AR, NISCH, ADRA2C, ADRA2B, ADRA2A
Toceranib: PDGFRB, FLT1, PDGFRA, FLT3, KDR
